GeneRIF Biological Term Annotations
Organism: Homo sapiens
Source: Harmonizome
Statements describing functions of genes distilled from biomedical publications

tumorreleased: LGALS3, NCR3, TP73
ivs21718del2bpct: MEFV, TNFRSF1A
sadness: CES1, SLC6A4
ivnfkappab: AGER, CAMK4, NFKB1, PLCB1
factorthe: OPRD1, POU2F3
ionbinding: ATP2C1, F8, FECH, ITGAL
  Interacting selectively and non-covalently with ions, charged atoms or groups of atoms. (Gene Ontology, GO_0043167)
factorsreview: FGF23, KL
ibsc: GPBAR1, SLC6A4
alcoholreview: CRH, CRHR1
ionophore: EPPIN, IL6, IL6R, PTGS2
  This is a type of carrier produced by bacteria. It enables passive transport by shielding the ion that is being transported from the lipid membrane. It carries an ion across the membrane by enclosing the ion and travelling across the membrane. It does not form a fully open pore across the membrane. (Gene Ontology, GO_0022809)
membranelocalized: GSK3B, HSPA5, NOX5, OCLN, PTEN, NHERF1
domaincontaining1: BMP7, SOSTDC1
leukemiadown: JAK1, JAK3
pathwaytargeted: SRC, SYK
response1snail: CXCL5, EGR1
earlydisease: IL2RA, IL6
repairproficient: CD274, PEBP1, PLAU, PLAUR, TIA1
bindingindependent: ARNT, LGALS3
gpr35: GPR35, GPR55, TCF4
apoptosispuma: BAX, BBC3, TP73
genesloci: BCL9, TMEM245
ration: ADIPOQ, AGER, FLT1, IGF1, LEPQTL1, PGF
lineencoded: CD1D, TRD, TRG
dominantrecessive: COL7A1, RDH12, TBXA2R
ratedependent: ADAMTS13, KCNQ1, SCN5A
proteinsehd1: EHD1, EHD2, EHD3, EHD4
leukemiarestricted: CD7, FASLG
pathwayreview: KYAT1, CEMIP, TP73, TRIM32, TRPC7
repairresistant: MSH2, MSH3
tumorangiogenesis: AKAP12, GRHL3, HDAC7
